# epidermal hyperplasia

Organism: Mus musculus (genes given as human orthologs)
Source: Harmonizome dataset MPO Gene-Phenotype Associations
Set type: phenotype
Association: gene-phenotype associations from phenotyping studies of knockout mice
Measurement: association by various assays depending on phenotype

overdevelopment or increased size, usually due an increased number of cells in the epidermis (Mammalian Phenotype Ontology, MP_0001222)

Genes (52):
ASS1, CASK, CAV1, CD109, CDC42, CHUK, CST6, CTSE, CTSV, CYLD, DGAT1, DKC1, DSC1, DSG4, ERCC3, ERRFI1, FGFR2, FOXP3, GJB3, GRHL3, GTF2IRD1, HR, ITGB2, JAG2, LAMC2,
LBR, LMNA, LRIG1, MAPK9, NFKBIZ, PKP3, PLCL1, PPARD, PPP1R13L, PRKCA, PRKCH, PTCH2, RABGEF1, RAG1, RASSF9, RELA, RELB, RIPK4, SAV1, SFN, SHARPIN, SHH, SOX21, TTC7A, WDR1,
XPC, ZDHHC13

Link: http://www.informatics.jax.org/searches/Phat.cgi?id=MP:0001222
